Organism: Mus musculus
Source: Alliance of Genome Resources curated wild-type expression
Aspect: anatomical structure

Genes expressed here (113):
- Abca4 (ATP-binding cassette, sub-family A member 4): (TS26, RT-PCR) PMID:25810521
- Acp2 (acid phosphatase 2, lysosomal): (TS27, immunohistochemistry) PMID:23780826
- Acvrl1 (activin A receptor, type II-like 1): (TS28, knock-in reporter)
- Amer1 (APC membrane recruitment 1): (TS21, RNA in situ) PMID:20503382
- Amer2 (APC membrane recruitment 2): (TS21, RNA in situ) PMID:20503382
- Amer3 (APC membrane recruitment 3): (TS21, RNA in situ) PMID:20503382
- Aoc3 (amine oxidase, copper containing 3): (TS22, immunohistochemistry) PMID:18729210; (TS20, immunohistochemistry) PMID:18729210; 1 more
- Aqp1 (aquaporin 1): (TS26, immunohistochemistry) PMID:25810521; (TS27, immunohistochemistry) PMID:30044992; 1 more
- Atp1a1 (ATPase, Na+/K+ transporting, alpha 1 polypeptide): (TS24, RNA in situ) PMID:8203495
- Bmp15 (bone morphogenetic protein 15): (TS26, RT-PCR) PMID:25810521
- Bmp2 (bone morphogenetic protein 2): (TS26, RT-PCR) PMID:25810521
- Bmp7 (bone morphogenetic protein 7): (TS22, RNA in situ) PMID:16325379
- Boc (BOC cell adhesion associated, oncogene regulated): (TS22, immunohistochemistry) PMID:34767969
- Brwd1 (bromodomain and WD repeat domain containing 1): (TS20, immunohistochemistry) PMID:12889071
- Bsg (basigin): (TS21, RNA in situ) PMID:9639355
- Cacna1d (calcium channel, voltage-dependent, L type, alpha 1D subunit): (TS24, RNA in situ) PMID:19959638; (TS20, RNA in situ) PMID:19959638; 1 more
- Cacng4 (calcium channel, voltage-dependent, gamma subunit 4): (TS28, knock-in reporter)
- Ccdc39 (coiled-coil domain containing 39): (TS26, immunohistochemistry) PMID:29317443; (TS22, RNA in situ) PMID:29317443
- Ccn2 (cellular communication network factor 2): (TS22, immunohistochemistry) PMID:10595311
- Ccn4 (cellular communication network factor 4): (TS26, RT-PCR) PMID:25810521
- Cdh26 (cadherin-like 26): (TS26, RT-PCR) PMID:25810521
- Cep164 (centrosomal protein 164): (TS27, knock-in reporter) PMID:31990917
- Chmp1a (charged multivesicular body protein 1A): (TS28, knock-in reporter) PMID:30044992
- Clu (clusterin): (TS24, RNA in situ) PMID:8354695
- Cntn4 (contactin 4): (TS26, RT-PCR) PMID:25810521
- Col15a1 (collagen, type XV, alpha 1): (TS22, immunohistochemistry) PMID:11827796
- Col4a1 (collagen, type IV, alpha 1): (TS22, immunohistochemistry) PMID:11827796
- Col6a1 (collagen, type VI, alpha 1): (TS22, immunohistochemistry) PMID:8806434
- Col6a2 (collagen, type VI, alpha 2): (TS22, immunohistochemistry) PMID:8806434
- Col6a3 (collagen, type VI, alpha 3): (TS22, immunohistochemistry) PMID:8806434
- Cst3 (cystatin C): (TS26, RT-PCR) PMID:25810521
- Dab2 (disabled 2, mitogen-responsive phosphoprotein): (TS24, immunohistochemistry) PMID:18680569; (TS22, immunohistochemistry) PMID:18680569; 1 more
- Dscam (DS cell adhesion molecule): (TS20, RNA in situ) PMID:12435380
- E2f2 (E2F transcription factor 2): (TS21, RNA in situ) PMID:9376316
- E2f4 (E2F transcription factor 4): (TS21, RNA in situ) PMID:9376316
- E2f5 (E2F transcription factor 5): (TS21, immunohistochemistry) PMID:16172982; (TS20, immunohistochemistry) PMID:16172982; 5 more
- Efemp2 (epidermal growth factor-containing fibulin-like extracellular matrix protein 2): (TS28, knock-in reporter)
- Emx2 (empty spiracles homeobox 2): (TS24, immunohistochemistry) PMID:25810521; (TS26, RT-PCR) PMID:25810521
- En2 (engrailed 2): (TS26, RT-PCR) PMID:25810521
- Enpp2 (ectonucleotide pyrophosphatase/phosphodiesterase 2): (TS21, RNA in situ) PMID:17366625
- Epas1 (endothelial PAS domain protein 1): (TS23, RNA in situ) PMID:9178256
- Esrrg (estrogen-related receptor gamma): (TS28, knock-in reporter)
- Ezr (ezrin): (TS20, RNA in situ) PMID:15465499; (TS22, RNA in situ) PMID:15465499; 4 more
- Fbln5 (fibulin 5): (TS26, RT-PCR) PMID:25810521
- Fezf1 (Fez family zinc finger 1): (TS26, RT-PCR) PMID:25810521
- Fezf2 (Fez family zinc finger 2): (TS26, RT-PCR) PMID:25810521
- Fgfr1 (fibroblast growth factor receptor 1): (TS20, RT-PCR) PMID:12644244
- Fgfr2 (fibroblast growth factor receptor 2): (TS20, RT-PCR) PMID:12644244; (TS24, RNA in situ) PMID:19544582
- Fgfr3 (fibroblast growth factor receptor 3): (TS20, RT-PCR) PMID:12644244
- Fgfr4 (fibroblast growth factor receptor 4): (TS20, RT-PCR) PMID:12644244
- Fgfrl1 (fibroblast growth factor receptor-like 1): (TS24, RNA in situ) PMID:19544582
- Foxj1 (forkhead box J1): (TS25, RT-PCR) PMID:16172982; (TS28, RT-PCR) PMID:16172982; 2 more
- Gas1 (growth arrest specific 1): (TS22, immunohistochemistry) PMID:34767969; (TS26, immunohistochemistry) PMID:34767969
- Gata6 (GATA binding protein 6): (TS26, RT-PCR) PMID:25810521
- Gdf7 (growth differentiation factor 7): (TS26, RT-PCR) PMID:25810521
- Gmnc (geminin coiled-coil domain containing): (TS22, RNA in situ) PMID:26882546; (TS20, RNA in situ) PMID:26882546
- Gpx4 (glutathione peroxidase 4): (TS20, RNA in situ) PMID:16458079
- Gsc2 (goosecoid homebox 2): (TS20, RNA in situ) PMID:9811927
- Hes3 (hes family bHLH transcription factor 3): (TS22, RNA in situ) PMID:9152013
- Hoxa2 (homeobox A2): (TS24, immunohistochemistry) PMID:25810521; (TS26, RT-PCR) PMID:25810521
- Hspb8 (heat shock protein family B (small) member 8): (TS21, RNA in situ) PMID:22213583; (TS22, RNA in situ) PMID:22213583
- Hspg2 (perlecan (heparan sulfate proteoglycan 2)): (TS20, immunohistochemistry) PMID:9337134
- Id2 (inhibitor of DNA binding 2): (TS20, RNA in situ) PMID:7637581
- Igf2 (insulin-like growth factor 2): (TS26, RT-PCR) PMID:25810521
- Igfbp2 (insulin-like growth factor binding protein 2): (TS26, RT-PCR) PMID:25810521
- Igsf5 (immunoglobulin superfamily, member 5): (TS26, RT-PCR) PMID:25810521
- Lepr (leptin receptor): (TS26, RT-PCR) PMID:25810521
- Mc3r (melanocortin 3 receptor): (TS26, RT-PCR) PMID:25810521
- Mcidas (multiciliate differentiation and DNA synthesis associated cell cycle protein): (TS22, RNA in situ) PMID:26882546; (TS20, RNA in situ) PMID:26882546
- Meis1 (Meis homeobox 1): (TS24, immunohistochemistry) PMID:25810521; (TS26, RT-PCR) PMID:25810521
- Mir449a (microRNA 449a): (TS20, RNA in situ) PMID:19056356; (TS21, RNA in situ) PMID:19056356
- Mmp9 (matrix metallopeptidase 9): (TS23, RNA in situ) PMID:7493406
- Mstn (myostatin): (TS26, RT-PCR) PMID:25810521
- Nfe2l2 (nuclear factor, erythroid derived 2, like 2): (TS23, RNA in situ) PMID:8943040
- Nhs (NHS actin remodeling regulator): (TS24, RNA in situ) PMID:14564667
- Notch2 (notch 2): (TS24, RNA in situ) PMID:11545715
- Npnt (nephronectin): (TS24, RNA in situ) PMID:11546798
- Nr2f6 (nuclear receptor subfamily 2, group F, member 6): (TS22, RNA in situ) PMID:16679559
- Nudc (nudC nuclear distribution protein): (TS21, immunohistochemistry) PMID:11734602
- Osmr (oncostatin M receptor): (TS26, RT-PCR) PMID:25810521
- Otx1 (orthodenticle homeobox 1): (TS24, immunohistochemistry) PMID:25810521; (TS26, RT-PCR) PMID:25810521
- Otx2 (orthodenticle homeobox 2): (TS22, RNA in situ) PMID:10354469
- Pam16 (presequence translocase-asssociated motor 16): (TS22, immunohistochemistry) PMID:12704206
- Pcna (proliferating cell nuclear antigen): (TS25, immunohistochemistry) PMID:16172982; (TS20, immunohistochemistry) PMID:16172982
- Pecam1 (platelet/endothelial cell adhesion molecule 1): (TS23, immunohistochemistry) PMID:7493406
- Penk (preproenkephalin): (TS28, RT-PCR) PMID:25810521; (TS24, immunohistochemistry) PMID:25810521; 1 more
- Phpt1 (phosphohistidine phosphatase 1): (TS22, immunohistochemistry) PMID:19396692
- Plagl1 (pleiomorphic adenoma gene-like 1): (TS26, RNA in situ) PMID:11578877
- Prkd3 (protein kinase D3): (TS22, immunohistochemistry) PMID:18439271; (TS20, immunohistochemistry) PMID:18439271; 2 more
- Ptbp1 (polypyrimidine tract binding protein 1): (TS20, RNA in situ) PMID:11231079
- Pthlh (parathyroid hormone-like peptide): (TS20, RNA in situ) PMID:8840192
- Rara (retinoic acid receptor, alpha): (TS28, immunohistochemistry) PMID:8174226
- Rarb (retinoic acid receptor, beta): (TS28, immunohistochemistry) PMID:8174226
- Rarg (retinoic acid receptor, gamma): (TS28, immunohistochemistry) PMID:8174226
- Rdh10 (retinol dehydrogenase 10 (all-trans)): (TS26, RT-PCR) PMID:25810521
- Rgs5 (regulator of G-protein signaling 5): (TS28, knock-in reporter)
- Sema3f (sema domain, immunoglobulin domain (Ig), short basic domain, secreted, (semaphorin) 3F): (TS22, RNA in situ) PMID:9875739
- Shh (sonic hedgehog signaling molecule): (TS28, RT-PCR) PMID:25810521; (TS26, RT-PCR) PMID:25810521
- Six3 (sine oculis-related homeobox 3): (TS26, RT-PCR) PMID:25810521
- Slc2a1 (solute carrier family 2 (facilitated glucose transporter), member 1): (TS21, RNA in situ) PMID:10965149
- Slc4a10 (solute carrier family 4, sodium bicarbonate cotransporter-like, member 10): (TS26, RT-PCR) PMID:25810521
- Slit3 (slit guidance ligand 3): (TS26, RT-PCR) PMID:25810521
- Sod3 (superoxide dismutase 3, extracellular): (TS26, RT-PCR) PMID:25810521; (TS26, immunohistochemistry) PMID:25810521; 2 more
- Spred2 (sprouty-related EVH1 domain containing 2): (TS21, knock-in reporter) PMID:20882678
- Sybu (syntabulin (syntaxin-interacting)): (TS28, immunohistochemistry) PMID:16750881; (TS28, RNA in situ) PMID:16750881; 1 more
- Trf (transferrin): (TS26, RT-PCR) PMID:25810521
- Trp73 (transformation related protein 73): (TS24, RT-PCR) PMID:16172982; (TS25, RT-PCR) PMID:16172982; 2 more
- Ttr (transthyretin): (TS26, RT-PCR) PMID:25810521; (TS20, RT-PCR) PMID:16172982; 6 more
- Vegfb (vascular endothelial growth factor B): (TS20, RNA in situ) PMID:10340753
- Vezf1 (vascular endothelial zinc finger 1): (TS21, RNA in situ) PMID:9986727
- Wls (wntless WNT ligand secretion mediator): (TS20, knock-in reporter) PMID:25209290; (TS22, knock-in reporter) PMID:25209290; 10 more
- Wnt5a (WNT family member 5A): (TS26, RT-PCR) PMID:25810521
- Wnt8b (WNT family member 8B): (TS26, RT-PCR) PMID:25810521

Further genes annotated to more specific terms (220):
1700003E16Rik, A2m, Abcg5, Acaa2, Agbl4, Ahcyl2, Ak9, Alk, Apod, Arf6, Armc2, Asb4, Atp11a, Atp11c, Atp1b1, Baiap2l1, Bmp4, Bmp5, Bmp6, Bphl, Brme1, C1qtnf5, Ca12, Casp7, Ccdc180,
Ccdc40, Ccno, Cd2ap, Cd81, Cd82, Cdc40, Cdc45, Cep126, Cep152, Cfap126, Cfap263, Cfap298, Cfap43, Cfap44, Cfap45, Cfap65, Cfap70, Cfap91, Cldn2, Clec10a, Clec14a, Clybl, Col8a1, Cpt1a, Crocc,
Cxcr2, Cyb561, D430018E03Rik, Dag1, Dnah12, Dnah6, Dnah9, Dnai3, Dnai4, Dnaja4, Dnali1, Dpyd, Drc1, Drc3, Drc7, Dtl, Dtna, Dusp14, Dynlt3, Ecm2, Efhb, Efhc1, Eno4, Epb41l4a, Fam161a,
Fam167a, Fam81a, Fam81b, Fat1, Fech, Firre, Fktn, Fras1, Frem2, Frmpd4, Fxyd1, Galnt7, Gpx7, Gsta4, Gtf2ird1, Hdc, Hfe, Hmgcs2, Hpgd, Hsp90aa1, Htra1, Hus1, Hydin, Id1, Ift122,
Igf2r, Igsf1, Iqgap1, Itga8, Itpr1, Kank1, Kdf1, Kif27, Kif6, Kif9, Krt18, Lama5, Lgmn, Lmx1a, Lpl, Lratd2, Lrpap1, Map3k19, Matn2, Mdfic, Mib2, Mir204, Mir34b, Mir34c, Mir448,
Mir449b, Mir449c, Mlf1, Mllt3, Mospd1, Mrps6, Mtch1, Mxd3, Myb, Myo5b, Myo7a, Naga, Nbl1, Ndrg2, Nek5, Npr3, Nr2f2, Nsun7, Pbxip1, Pcnx1, Pcp4l1, Pde6c, Pdgfa, Pdlim5, Phactr2,
Plac9, Plekha4, Plekhg3, Plin3, Plxnb2, Pole2, Ppp1r9a, Prkci, Prr32, Psd2, Pwwp3b, Rd3, Rnaset2a, Rnaset2b, Rsph3a, Rsph3b, Rsph4a, S100a4, Serhl, Serpinb1a, Sgk1, Sh3d19, Slc13a4, Slc16a10, Slc16a12,
Slc16a2, Slc16a9, Slc23a2, Slc24a5, Slc25a13, Slc27a1, Slc29a4, Slc31a1, Slc39a12, Slc4a2, Slc4a5, Slc5a3, Slc5a6, Slc6a15, Slc7a10, Slco1a4, Slco1a5, Smim14, Smim5, Smpd1, Sned1, Spa17, Spint2, Syt9, Tctn3,
Tekt1, Tekt4, Tgfbr3, Tmem138, Tmem254, Tmem72, Tmtc1, Tnfaip8, Tpd52l1, Tpm1, Ttll5, Ugt1a6a, Ugt1a7c, Usp32, Vhl, Wdpcp, Wdr90, Wfikkn2, Wnt1, Zfp579

Structure: 4th ventricle choroid plexus
Identifier: EMAPA:32742
Parent terms: is a choroid plexus; part of hindbrain
Child terms with annotated genes: metencephalon part of 4th ventricle choroid plexus (224); medulla oblongata part of 4th ventricle choroid plexus (88); 4th ventricle choroid plexus epithelium (9); 4th ventricle choroid plexus stroma (4)
